Gene list: PMC9538974-JCB 202111137 TableS3.xlsx-AD16 EX527 Up Genes GO BP-Unnamed 121
Species: Homo sapiens
Database: Enrichr library Rummagene signatures
Study: PMC9538974
Set type: gene sets mined from supplementary tables of open-access papers
Resource: https://rummagene.com/

Labelled up (19):
- ABCC4 (ATP binding cassette subfamily C member 4 (PEL blood group))
- ARHGAP22 (Rho GTPase activating protein 22)
- CEP250 (centrosomal protein 250)
- CPT1C (carnitine palmitoyltransferase 1C)
- DGKQ (diacylglycerol kinase theta)
- GOLGA4 (golgin A4)
- IFT172 (intraflagellar transport 172)
- LPAR1 (lysophosphatidic acid receptor 1)
- LPIN3 (lipin 3)
- NNAT (neuronatin)
- PCDH7 (protocadherin 7)
- SAMD14 (sterile alpha motif domain containing 14)
- SH3RF2 (SH3 domain containing ring finger 2)
- SLC12A4 (solute carrier family 12 member 4)
- STK4 (serine/threonine kinase 4)
- STOX1 (storkhead box 1)
- TAB3 (TGF-beta activated kinase 1 (MAP3K7) binding protein 3)
- TMEM38B (transmembrane protein 38B)
- TRIM32 (tripartite motif containing 32)
